Xanthomonas campestris pv. campestris: curated Gene Ontology annotations
Source: UniProt-GOA
Evidence codes: IDA direct assay; IMP mutant phenotype

polysaccharide biosynthetic process (biological process, GO:0000271)
- gumK (UDP-glucuronate:glycolipid 2-beta-glucuronosyltransferase): involved in, IMP PMID:14736729
- gumI (GDP-mannose:glycolipid 4-beta-D-mannosyltransferase): involved in, IMP PMID:21367879

plasma membrane (cellular component, GO:0005886)
- gumK: located in, IDA PMID:14736729
- gumI: located in, IDA PMID:21367879

beta-1,4-mannosyltransferase activity (molecular function, GO:0019187)
- gumI: enables, IDA PMID:21367879

glucuronosyltransferase activity (molecular function, GO:0015020)
- gumK: enables, IDA PMID:14736729
